# adipose tissue

Organism: Homo sapiens
Source: Harmonizome dataset TISSUES Curated Tissue Protein Expression Evidence Scores
Set type: tissue
Association: protein-tissue associations by integrating evidence from manual literature curation
Measurement: association by literature curation

Connective tissue in which fat is stored and which has the cells distended by droplets of fat. (BRENDA Tissue and Enzyme Source Ontology, BTO_0001487)

Genes (165):
ICE2, PLIN1, MRPL24, PGS1, UQCRC1, GNAI1, TMEM254, RSU1, PPARG, ENO1, MTERF2, CAV1, YIPF1, VIM, SETD2, RACK1, AADACL2, CNEP1R1, MOV10L1, ROBO4, CRCP, PELI3, PID1, ZNF449, CD36,
NSMCE4A, SCARA5, CALB2, EHBP1, C6orf89, CMBL, PLEKHH2, ERLIN1, TPP1, ID4, EIF4B, ECHDC3, DNAJB12, HEXA, AOC3, ARID4B, SNX17, IGKC, ANP32E, PSMC3, ADIPOR1, SMARCD3, ADI1, RSAD1, RNF25,
AVPI1, ELOVL1, AAAS, SMG8, PAAF1, SCD, DARS1, CREBRF, VIPR2, ASB14, DGLUCY, TMEM41A, ACP1, ARHGEF6, RNPC3, PPP1R1B, PDE3B, ANO6, MECOM, PRIMPOL, GALNT15, NEDD4, MRPL17, CNNM3, ALDH4A1,
BHMT2, COQ5, SDHA, TBC1D3B, UBXN2A, ANXA5, PGR, UCP2, G3BP1, PARVA, SMUG1, EIF3L, SH2D4A, APMAP, CD68, ACACB, RNASEH2C, CS, RHOA, ACAT1, RUVBL1, GNAS, HYCC2, CIDEC, DGAT2,
ARMCX6, ADIPOQ, TET2, RBM26, MRPL58, RRAGB, METTL17, ZZZ3, AQP7, TIMM22, SNAPIN, STX1A, ALDH2, OLFML3, ALKBH4, ITGB2, CAP1, EHD2, TCAIM, LOXL2, DERA, TBC1D3, IL34, ZNF414, FSHR,
ITLN1, ACAA2, ANGPTL4, MRAP, TMEM204, MCUR1, ADIRF, DEPP1, THAP1, XPNPEP1, GRN, KCNT2, SLC37A2, MRPL45, ME1, TSC22D3, ANXA6, ACSF2, C1orf54, YIPF5, SLC66A1, PHC3, KIF16B, SH3GLB2, UCP1,
ERAP1, RRAS, TBC1D3F, HSPD1, LRPAP1, ACACA, LGALS12, SDF4, HADHB, MGLL, PNPLA8, TPRA1, ATP5F1B, GPT2, PLTP
